Organism: Gallus gallus
Source: Gene Ontology annotations
Aspect: biological process
Evidence codes: IEA electronic annotation

Genes annotated directly (1):
- EDNRB (endothelin receptor type B): involved in, IEA

Further genes annotated to more specific terms (1):
CACNA1H

GO term: aldosterone metabolic process
The chemical reactions and pathways involving aldosterone, a corticosteroid hormone that is produced by the zona glomerulosa of the adrenal cortex and regulates salt (sodium and potassium) and water balance.
Identifier: GO:0032341
Synonyms: aldosterone metabolism
Parent terms: is a aldehyde metabolic process; is a C21-steroid hormone metabolic process; is a mineralocorticoid metabolic process; is a primary alcohol metabolic process; is a ketone metabolic process; is a olefinic compound metabolic process
Child terms with annotated genes: aldosterone biosynthetic process (1)
